Disease: HSD10 disease, atypical type
Species: Homo sapiens
Database: Orphanet rare diseases and associated genes
Identifier: ORPHA:85295
Parent terms: is a HSD10 disease

Associated genes (1):
- HSD17B10 (hydroxysteroid 17-beta dehydrogenase 10): disease-causing germline mutation(s), PMID:22127393
